Organism: Arabidopsis thaliana
Source: Plant Cistrome DAP-seq (O'Malley et al. 2016)
Assay: DAP-seq on native, methylated leaf genomic DNA
Peaks: 970
Target rule: peak summit from 1,000 bp upstream to 200 bp downstream of the gene start

Genes with a peak near their start (238):
AT1G56140, AT3G13404, AT5G22460, AT4G36210, EMB3136, AT3G41979, AT5G27967, COBL1, AT3G04320, AT2G41020, CRT1a, AT3G11590, ADNT1, AT2G21045, AT2G44735, AT3G50650, AT5G16280, SQS1, SMAP2, LCR23, AT3G42380, AT5G40500, AT2G27130, AT5G24340, AT4G29270,
AT4G08867, AT3G19650, AT4G16680, FEI2, MES4, AT1G31500, PGR5, COPT1, AT5G10340, AT3G50651, FLA18, KCR1, AT1G54860, PAT2, AT1G20290, MYB105, LOL2, ALPHA DOX2, AT4G36190, RALFL24, AT2G01010, GRX480, FT1, AT3G61980, AT4G06479,
AT1G33900, AT4G38100, AT2G21010, AT4G13270, AT5G52810, AT4G15470, AT4G38490, EYE, AT4G15545, AT5G63960, AT5G07572, AT2G10450, TRFL6, SIS, AT1G48210, ATXR6, AT3G09085, AT3G54910, CHR24, AT4G26990, AT1G12663, TBL30, AT5G07670, AT2G24320, PAA1,
AT1G33080, AT4G22580, AT5G50115, PRA1.C, AT5G24050, WIN1, AT4G20290, SYN1, AT3G13403, VCS, ROPGEF1, BCA6, AT5G58510, AT4G15450, AT2G01023, MRN1, AGL93, TUB5, CYP72A8, AT3G60790, AT3G09570, AT5G56120, AT3G23470, ARI11, AT1G20015,
AT1G52100, AT5G49250, GATA15, RALFL32, AT3G28590, AT3G63095, AT1G66650, AT1G04290, AT4G25150, AT5G18661, AT5G11280, AT2G01020, AT5G61370, AT4G15430, NAC069, AT3G46630, AT4G35130, AT1G32650, AT2G02023, AT4G22770, AT1G11145, AT1G21975, AT5G26260, BASL, AT5G41109,
AT1G54520, MIR169a, GSTT2, AT5G26010, PIRL7, AT4G36197, CLC-D, AT2G10950, PHB7, SYP42, TRFL4, UMAMIT37, AT3G41762, APK4, ABCI19, MLO8, AT4G18282, AT1G32660, AT2G13272, OASA1, AT1G13460, AT3G01260, AT2G39725, AT5G05670, AT4G39300,
AT1G07450, AT3G10860, AT5G64640, AT2G39000, AAE2, AT5G37430, AT1G61920, AT2G44370, AT5G58330, AT3G10986, AT1G74830, AT5G16100, AT2G46630, ABCB17, CYP81H1, AT5G51300, AT2G04830, AT2G02026, MIR171c, AT2G46810, AT4G01335, PAH1, HDG4, AT3G56890, RALFL28,
AT2G23210, AT3G41761, AT3G03070, AT3G19460, AT4G11730, AT1G20515, AT3G27250, AT4G05091, ACO2, AT4G15061, AT1G31510, AGO2, MUR3, AT3G23860, AT2G01021, AT3G31051, AT3G28330, AT5G55565, AT4G29890, AT1G78860, AT3G42150, AT1G44990, AXR4, MPK20, AK-HSDH II,
RAC10, AT3G62097, AT4G16650, AT4G10290, HXK3, AT5G51440, LHY, AT3G42148, AT5G58520, AT5G11990, PHB, AT5G03310, UBP23, AT1G54870, RAP2.7, JAZ6, AT4G39290, HOG1, AT3G56120, CEG, AT5G07650, AT3G16750, AT5G06810, AT3G44140, AT2G02030,
AT1G07460, UREG, AT2G44730, AT5G02021, LTP12, EIF2 ALPHA, PAP85, AT5G11980, AT2G07687, PSK2, EXPA21, AT5G03700, AT5G02640

Regulon: GATA1 binding targets
Family: C2C2gata
Product: GATA transcription factor 1
GEO sample: GSM1925206
